# kinetochore adaptor activity

Organism: Candidozyma auris
Source: Gene Ontology annotations
Aspect: molecular function
Evidence codes: IEA electronic annotation

The binding activity of a protein that brings the kinetochore and another molecule into contact, permitting those molecules to function in a coordinated way.

Genes annotated directly (3):
- B9J08_002064: enables, IEA
- B9J08_002503: enables, IEA
- B9J08_004086: enables, IEA

Identifier: GO:0140483
Parent terms: is a protein-macromolecule adaptor activity
